HSC3
Homo sapiens, Harmonizome dataset DepMap CRISPR Gene Dependency

Link: https://depmap.org/portal/cell_line/ACH-000778
Set type: cell line
Association: gene-cell line associations by sensitivity of cell line to gene knockdown
Measurement: relative cell proliferation

Genes (479):
GPR152, CLCF1, FOLR1, IL18BP, MMP11, LRRC51, TMEM134, BBS1, ZNF264, PKHD1, ANO1, CRISP1, ZNF70, NIPSNAP1, RNF121, ACY3, MYEOV, TPST2, SYT12, CD248, GRK3, S1PR2, STMN2, TECRL, ZSCAN29,
OPN4, UPB1, ANKRD13D, PITPNM1, EDAR, LRP5, PELI3, GSTP1, PDE2A, INPPL1, TUBA8, CD2, GUCD1, GPHA2, OR5C1, ARAP1, TBX10, SIPA1, SAC3D1, REG4, CST6, CABP7, PHKG2, ZDHHC24, TSPAN7,
RASL10A, REP15, TPCN2, CDC42BPG, ILDR2, TCIRG1, EMID1, KREMEN1, ZSCAN31, PCBP4, RHOD, FIBP, ZNF747, YIF1A, CACNA1A, RUFY3, IFITM1, RHBDD3, ZNF80, MAP4K2, ZFPL1, CFAP43, DEFB114, NPAS4, C22orf31,
VTCN1, CCL3L3, CTSF, PACS1, TRDN, INPP4A, POLD4, AGL, PTPN3, GANC, PHOX2A, SPTBN2, TLR9, PPP2R5B, OR4M1, CCDC87, CARNS1, TSPYL2, TESMIN, GAS2L1, GPR39, TTLL7, CD302, FAM47B, DIAPH3,
CTSW, CHCHD10, CCDC85B, CNIH2, SLC22A8, PIWIL3, RIMBP3, C22orf15, KRTAP5-6, NUDT8, KRTAP5-9, KRTAP13-4, FLRT1, ATG16L2, SH3GL3, ARSH, IL17B, LTBP3, MYL3, GPR148, NUMB, OLFM2, CPT1A, LAMB2, CATSPER1,
ACTA2, OR56A3, NUPR1, TRIM14, URAD, HIC2, NUDT19, GPSM3, CORIN, UBXN2B, FERMT3, AKR1D1, SERPINA3, PROK1, EHBP1L1, IL13, ATG2A, SNX32, RTCA, MORN4, BCL2L10, LRFN5, NR4A3, GOLGA5, INHBA,
ITGAL, ZNF74, TMPRSS3, FHL2, CABP2, MAP1LC3A, SLC35G1, SNRPN, KLF17, NANOS3, SPECC1, MRGPRD, ATP6V0E1, PTPRF, PGAM2, GSAP, ADORA2A, PDE6C, PLAAT2, MPPE1, FBXL7, MACROD1, DGCR6, TOP3B, ZNF689,
ZNF462, GNG11, CCS, MAP3K11, PROSER1, PCDHAC2, LRRC8A, MAJIN, MT1F, PALM3, GRID2, AP1M2, NEU1, DHRS7B, ARMCX1, NAALADL1, CTTN, TTC28, F2RL3, OR5H6, CIMIP6, TLN2, RPS6KA5, HMGCLL1, SYCP1,
PPM1F, PODXL2, FAM110B, TNNC1, CAPN1, HIP1, ANKRD30A, CCRL2, SALL2, MT3, LAT, PRKACA, CA8, TM6SF2, HMGN3, C11orf86, PLA2G7, ZNF684, SLC6A17, CAPN3, CNGB1, SLC25A18, CMKLR1, STARD8, LYPD6,
SUSD2, DSP, VPS4B, RASL12, CDK2AP2, RALBP1, DXO, CHODL, MYOZ1, SGSM1, DNAH1, BMP5, SPINDOC, OR8K1, SIGLEC9, SNURF, SYPL2, GNAT1, ZBTB26, SLC29A2, SYTL4, NUP62CL, SUGCT, SLC10A4, PIN1,
HAO2, STX1A, FADD, MAP3K7CL, CDH24, VOPP1, KCNK7, KRTAP10-2, NALF2, BRMS1, PEX7, GOLGB1, EFNB1, PCDHGA4, GLIS1, SEPTIN5, GLDN, RCE1, HOXB3, RIBC1, RIN1, PARP15, OR10H2, MRGPRF, LIX1L,
HLA-DRA, SFMBT1, BMAL1, LRFN4, FAM177A1, HOOK3, IFNE, FRMD8, RTN4R, AP5B1, CXCL16, STARD10, ZNF791, PMP22, IGSF5, TTC39A, CHRNA7, MRI1, IL27, IL17RA, STAB1, MSN, ERGIC2, TM7SF2, SPOPL,
CLVS1, STARD9, MGAT4A, KLHL26, SLC35A4, ZAR1, TRMT2A, C1QTNF9, NKAPL, DNMT3B, OR2M2, ZMYND10, KLLN, IGHMBP2, RTL10, AREG, SPO11, VANGL1, SEMA3C, RHOH, TPST1, TTBK2, KANK1, TEX101, HOMER3,
GRK2, CADPS, ZNF804B, ZNRD2, ITGB1, CCT8L2, RNF181, SLC41A2, TGM5, PC, ZNF483, FLRT3, BTBD8, GSTA4, RHOC, DRC3, BAZ2B, ZNF665, MMRN2, NAA16, EBPL, ZNF229, IGLL1, NQO2, PLXNA1,
XKR8, CLPB, SLC12A6, C17orf75, MYO5A, UCP3, OCA2, MICB, CFB, CCKAR, CRHR2, ADGRF5, SCNN1B, FAM181A, RSPH14, KCNA10, ARL4A, POMGNT2, GFRAL, RWDD3, RAB27B, MYOZ3, SLC1A6, CLEC1A, ARMC1,
TIGD6, AK7, KRTCAP2, ABL1, WFDC12, CHRM1, SYNDIG1, CHPT1, ITPKA, FLNB, LAMA1, PPM1A, SPINK8, ARPP21, CNGA3, ABCC10, ADGRL1, BFSP2, FGF4, FAM170B, MAPK3, ZFP69B, DHCR7, NAPSA, SPTBN5,
RCOR2, HFE, ZNF326, PRR27, RPS6KL1, TTLL11, B3GNT1, ABHD8, PGM2L1, GBE1, TEX55, SIGLEC8, NCOA3, TMEM161A, ARPP19, CSF3, CARTPT, TOLLIP, PTGIS, TMEM128, BDNF, OVGP1, CFAP97D1, LYG2, SIRPD,
CA3, GOT2, PDE6A, ZFYVE19, LZTR1, BCL2L15, ADD3, ANGEL1, VPS4A, COMP, H3C6, KSR1, OR51L1, TM4SF4, BCL7C, NKX3-2, CERCAM, ZNF560, CLTCL1, TTC16, GUSB, PRODH, YPEL1, ACTC1, NPAP1,
LMAN2L, OR2L13, RLN3, KLC2, TXNRD2, OR5P2, CCN5, ZNF256, CAMSAP2, ARRB2, ARHGEF7, HBB, KCNG4, DPP3, DPYD, KCNC4, NCK2, PGAP4, ZNF414, LPAR4, LGALS9B, SDCBP, ZNF165, NFYA, SLC2A13,
GALNT13, SFT2D2, IL12B, HGF
